Disease: sideroblastic anemia 5
Species: Xenopus laevis
Database: Alliance of Genome Resources disease annotations
Description: A sideroblastic anemia that is characterized by abnormal iron accumulation in the mitochondria or erythroid cells that has material basis in compound heterozygous mutation in the HSCB gene on chromosome 22q12.
Identifier: DOID:0061007
Synonyms: SIDBA5
Parent terms: is a autosomal recessive disease; is a sideroblastic anemia
Evidence codes: IEA electronic annotation

Associated genes (1):
- hscb.L (HscB mitochondrial iron-sulfur cluster co-chaperone L homeolog): implicated via orthology, IEA based on HSCB (Hsa)
